15695585-Table3
Homo sapiens, Harmonizome dataset GeneSigDB Published Gene Signatures

Study: PMID:15695585
Link: http://genesigdb.org/genesigdb/signaturedetail.jsp?signatureId=15695585-Table3
Set type: PubMedID
Association: gene-PubMedID associations by PubMedID of publication reporting gene signature
Measurement: association by data aggregation

Genes (9):
CNN3, HDC, SULT4A1, BIN1, LGALS3, PTPRO, SELL, MKI67, SATB1
